# UACC893 BREAST

Organism: Homo sapiens
Source: Enrichr library Cancer Cell Line Encyclopedia
Set type: genes highly expressed in a cancer cell line relative to other lines
Resource: https://portals.broadinstitute.org/ccle/home

Genes (253):
CNNM4, CATSPERB, NEXMIF, CSTF1, GRAMD2A, ADCY5, ALPI, KRT4, TONSL, ATP6V0A4, PSMD3, MAGIX, SYT12, PNLDC1, ZG16, FIBCD1, LOC254559, TUBBP5, GPT2, ADIPOR1, SAP30BP, RTF2, OSBPL2, MSMB, PP14571,
YTHDF1, TAF4, PAK6-AS1, GABRD, CLUH, RSPH3, THRSP, MCCC2, PAFAH1B1, HDAC11, SRP54, GRHL1, LRP2, SERHL2, MED1, GPR156, CPS1, PRLR, HCAR1, KCNG3, TMC7, LOC100506497, INHA, PPP1R3D, MGAT4A,
ORMDL3, PPP1R1B, SLC45A3, WBP2, MESP1, GDPD2, BBOX1, ARFGAP1, BPIFA4P, MSL1, SUSD2, HSPA1L, SLC45A4, RHOV, AMBP, FAM174B, WDR97, LOC100128098, APOD, CYP4Z2P, FGFR4, STX16, ACOT6, MUCL1, TDRD1,
LINC02901, MYO7A, MIEN1, C22orf46P, NECAB3, EFHD1, KCNH7, UNC13D, DTD2, P2RY6, LRFN2, TMPRSS2, CPS1-IT1, CDC6, NR4A1, SMYD4, NAT2, GAN, MYLK3, AIF1L, LLGL2, TMEM132A, WDR93, TRPV6, LINC01547,
PEX11A, RET, ZNF710, ADRA2C, GGT6, BPIFB1, FHDC1, TSR1, WIPF2, LGALS8-AS1, GSDMB, ITFG1, TRIL, MMP15, TSEN54, C2CD4A, DLX4, DUSP9, TMEM86A, LOC100505547, KMO, DSCAM-AS1, STRN3, WNT6, STARD3,
LOC92249, CTNND2, BPIFA2, RNF148, LOC100128292, LOC388588, MED24, AGXT, IGHE, WWOX, BCO1, CYP4Z1, PRSS27, ARHGAP39, CDH5, CACNA1D, GID8, PLIN1, DHTKD1, TP53I11, VGLL1, SPDEF, SMIM5, SGSM2, CFAP44,
APEX2, CRISP3, ATP13A4, PIP, MRPL38, CLEC3A, MCM9, SYT7, NDUFAF6, RNF208, PEX7, GDPD5, LACRT, MFAP3L, ATP13A5, ENTPD2, HIBCH, RGL2, PAX1, E2F1, PPP4R3B, B3GNT7, TBATA, RHPN1, SS18L1,
THEM6, LIN7A, LOC100506368, PGAP3, GLYATL2, TMEM94, NUBPL, ACER3, FBP1, ZNF341, PADI2, CYP4F8, IQCE, ADCK5, MPHOSPH6, GDPD3, TINCR, LRTOMT, RECQL5, PPT1, ABCC11, CDYL2, GRB7, LIN28A, CLCA2,
DCD, BCAS1, TDRD5, ENTPD1, PSMA7, IFT140, LOC100287813, CACFD1, CLSTN3, KRT86, SLC5A11, CAMP, PNMT, C2orf72, ACOX1, TMEM63A, ARPIN, GRHPR, AKR1E2, SLC60A2, METTL16, KLRF1, KLHL35, PDZD2, LMTK3,
PAX9, RHPN1-AS1, NOP9, FFAR2, CIB3, LOC100507594, PTH2R, INSYN1, WHRN, ADRM1, TRIM62, CYP4B1, LSM14B, TSR2, CDK12, CASKIN2, PTPRU, TSKU, RTN4RL1, CASC3, ABCD1, ZBTB46, SEC16A, OBSL1, TMEM61,
ERBB2, CLEC7A, SP6
